Human Inh L3-5 PVALB ISG20
Homo sapiens, Enrichr library Allen Brain Atlas 10x scRNA 2021

Set type: marker genes of a cell type
Resource: https://portal.brain-map.org/

Up-regulated or higher (2402):
AAMP, AASDH, ABCA6, ABCA7, ABCA9, ABCB10, ABCB7, ABCB9, ABCC1, ABCC10, ABCC8, ABCD2, ABCD3, ABCD4, ABCE1, ABCF2, ABCF3, ABCG1, ABHD10, ABHD12, ABHD17B, ABHD17C, ABHD3, ABHD5, ABHD6,
ACAA1, ACAD8, ACAD9, ACADSB, ACADVL, ACAT1, ACBD3, ACBD5, ACIN1, ACO1, ACO2, ACOT13, ACOT7, ACOT8, ACOX3, ACP1, ACP6, ACSL1, ACTL6B, ACTR1A, ACTR3, ACVR1, ACYP1, ADAM32, ADAMTS13,
ADARB1, ADCY10P1, ADCY6, ADHFE1, ADI1, ADIPOR2, ADPGK, AFG1L, AFG3L2, AGAP3, AGAP4, AGAP6, AGK, AGO1, AGPAT3, AIFM1, AIMP1, AK1, AK2, AK3, AK6, AK9, AKAIN1, AKAP1, AKAP8,
AKIRIN1, AKR1B1, AKT1, ALDH18A1, ALDH2, ALDH5A1, ALDH8A1, ALKBH1, ALKBH3, AMFR, AMZ2, ANAPC1, ANGPT2, ANKMY1, ANKRA2, ANKRD13A, ANKRD13D, ANKRD16, ANKRD29, ANKRD42, ANKRD52, ANKRD9, ANKS6, ANO1, ANO8,
ANXA6, AP1AR, AP1B1, AP3M2, AP5M1, AP5Z1, APBB3, APEX1, API5, APIP, APRG1, APTX, AQP11, AQR, AR, AREL1, ARF4, ARFGAP1, ARFIP1, ARG2, ARHGAP17, ARHGAP35, ARHGAP39, ARHGEF1, ARHGEF10L,
ARHGEF33, ARHGEF6, ARL1, ARL17A, ARL3, ARL5A, ARMCX3, ARMH4, ARRB1, ARSG, ARV1, ASB13, ASB8, ASCC1, ASL, ASPHD1, ASPNAT, ASPSCR1, ATAD3B, ATF1, ATF6B, ATG14, ATG16L1, ATG3, ATG4A,
ATG4B, ATIC, ATP10D, ATP13A1, ATP2B3, ATP5F1A, ATP5F1C, ATP5F1D, ATP5IF1, ATP5MC1, ATP5MC3, ATP5ME, ATP5MG, ATP5MJ, ATP5PB, ATP5PO, ATP6AP1L, ATP6V0A2, ATP7B, ATP8B2, ATPAF1, ATPAF2, ATPSCKMT, ATXN2L, AZIN1,
B3GALNT2, B3GAT3, B4GALNT4, BABAM1, BACH1, BAHD1, BAIAP2L2, BANP, BARD1, BAZ1B, BBS2, BBS5, BCAN, BCAS4, BCAT2, BCL2L13, BCL2L2-PABPN1, BCLAF3, BCOR, BDNF-AS, BECN1, BIN1, BIRC6-AS2, BIVM, BIVM-ERCC5,
BLOC1S5-TXNDC5, BLTP3A, BLVRA, BLZF1, BMS1, BMS1P4, BNIP2, BORCS5, BRAP, BRAT1, BRCC3, BRD2, BRD4, BRF1, BRI3BP, BRIX1, BRMS1L, BROX, BRSK1, BSG, BTBD1, BTBD2, BUD23, BZW1, C15orf40,
C15orf61, C17orf75, C1orf162, C1QTNF3-AMACR, C5orf22, C5orf24, C6orf136, C6orf163, CAAP1, CACNA2D2, CACNG7, CALCOCO1, CALU, CAMSAP1, CAPN1, CAPN15, CAPN2, CAPRIN1, CARD19, CARF, CARS1, CASC2, CASKIN1, CASP2, CATSPERE,
CAVIN4, CBX3, CBY1, CC2D1A, CC2D2A, CCDC126, CCDC136, CCDC138, CCDC144CP, CCDC146, CCDC148, CCDC149, CCDC174, CCDC25, CCDC32, CCDC34, CCDC40, CCDC50, CCDC59, CCM2, CCND2-AS1, CCNK, CCNT2-AS1, CCS, CCT2,
CCT6A, CCT6A2P, CCT6A3P, CD27-AS1, CD2AP, CD320, CDADC1, CDC123, CDC16, CDC25B, CDC37L1, CDC42SE1, CDK16, CDK5RAP1, CDKL2, CDKL3, CDS1, CEBPG, CELSR3, CEP104, CEP120, CEP20, CEP250, CEP295, CEP57L1,
CEP83, CEPT1, CERK, CFAP206, CFAP43, CFAP70, CFL2, CGN, CHCHD10, CHCHD6, CHD1L, CHD4, CHD8, CHFR, CHIC2, CHKB-DT, CHMP7, CHP1, CHST12, CHSY1, CIAO1, CIAO2A, CIAO3, CIAPIN1, CIBAR1,
CIPC, CIZ1, CKAP2, CKMT1A, CKMT1B, CKMT2, CLASRP, CLCN7, CLDN12, CLHC1, CLN5, CLUH, CLUHP3, CMPK1, CMTM6, CMTR1, CNBP, CNOT10, CNOT11, CNOT9, CNTLN, CNTNAP1, CNTNAP3P2, COA5, COA6,
COG2, COG7, COL28A1, COMMD6, COPB1, COPG1, COPG2, COPRS, COPS2, COPS5, COPS7B, COQ2, COQ3, COQ6, COQ8A, COQ9, CORO1C, COX10, COX11, COX14, COX15, COX18, COX5A, COX5B, COX7A2,
COX7B, COX8A, CPAP, CPNE1, CPNE3, CPSF2, CRAMP1, CRCP, CRELD1, CREM, CRIPAK, CROCCP3, CRY1, CRYZL1, CS, CSDC2, CSRNP2, CSTF2, CTDSPL2, CTNNBL1, CTPS1, CTSA, CUEDC2, CUL2, CUL4A,
CUL9, CWC15, CXorf38, CYB5B, CYB5R4, CYC1, CYFIP1, CYP20A1, CYP2U1, CYP4V2, CYSTM1, CYTH1, CYTOR, DACT3, DARS1, DBF4B, DBN1, DBT, DCAF1, DCAF12, DCAF7, DCP1A, DCP2, DCTD, DCTN2,
DCTN4, DCUN1D2, DDI2, DDIT3, DDX19A, DDX25, DDX31, DDX46, DDX50, DDX51, DDX55, DEAF1, DECR1, DEK, DELE1, DENND4B, DEPDC5, DEPTOR, DESI1, DESI2, DEXI, DGAT1, DGCR2, DGCR8, DGKQ,
DGLUCY, DGUOK, DHDDS, DHRS7B, DHRSX, DHTKD1, DHX32, DHX33, DHX57, DICER1-AS1, DIDO1, DIPK1B, DIPK2A, DIRAS1, DIS3, DIS3L, DLAT, DLD, DLG5, DLGAP1-AS5, DLST, DMAC1, DMAP1, DNA2, DNAH10,
DNAI1, DNAJA3, DNAJA4, DNAJB4, DNAJC11, DNAJC15, DNAJC17, DNAJC18, DNAJC21, DNAJC27, DNAJC3, DNAJC5, DNAJC7, DNAJC9, DNHD1, DNMBP, DNMT1, DNMT3A, DPH5, DPH7, DPM1, DPY19L2P2, DPY19L2P4, DPY19L4, DRAM2,
DRC4, DRC8, DRG2, DRICH1, DROSHA, DRP2, DSE, DSTYK, DTNBP1, DTX1, DUS1L, DUSP12, DVL3, DYNLT1, DYNLT2B, DZANK1, E2F4, E2F6, EAF2, ECHDC1, ECHDC2, ECSIT, EDC3, EED, EEF1AKMT1,
EEF1B2, EEF1D, EEF2K, EFCAB14, EFCAB6, EFHC1, EFL1, EFTUD2, EGLN1, EHMT2, EID2, EIF1B, EIF1B-AS1, EIF2AK2, EIF2AK4, EIF2B3, EIF2B5, EIF2D, EIF2S1, EIF3B, EIF3E, EIF3K, EIF3L, EIF4E, EIF4E2,
EIF4EBP2, EIF4ENIF1, EIF5A2, EIPR1, ELAVL1, ELL, ELMO2, ELP3, EMC2, EML2, ENDOD1, ENGASE, ENO1, ENO4, ENTPD4, EOGT, EPM2A, EPRS1, ERCC3, ERCC4, ERCC6L2-AS1, ERGIC1, ERI3, ERICH1, ERICH2,
ERMP1, ERP29, ERV3-1, ERVK13-1, ESRRA, ETFA, ETFRF1, EVI5L, EXOC7, EXOG, EXOSC7, EXTL2, EZH1, FAF2, FAHD1, FAHD2A, FAHD2B, FAM13A-AS1, FAM149B1, FAM151B, FAM156A, FAM168B, FAM174A, FAM184B, FAM193B,
FAM20C, FAM216A, FAM219A, FAM219B, FAM221A, FAM227A, FAM234A, FAM66D, FAM78B, FAM91A1, FAN1, FANK1, FARP2, FARSA, FBH1, FBLN7, FBXL12, FBXL14, FBXL15, FBXL4, FBXO10, FBXO2, FBXO22, FBXO25, FBXO31,
FBXO38, FBXO44, FBXO8, FBXW2, FBXW5, FBXW8, FCF1, FDX1, FGD1, FGD4, FGD6, FGF12-AS1, FGF17, FGF7P3, FGF7P6, FGF9, FGGY, FH, FHDC1, FHIP2B, FKBP15, FKBP2, FLACC1, FLCN, FLJ39080,
FLOT1, FLRT3, FLVCR1, FLYWCH2, FN3K, FOXRED1, FRA10AC1, FSAF1, FSTL1, FTCDNL1, FUBP3, FUCA2, FXN, FXR2, G3BP1, GAA, GABPA, GABPB1-AS1, GABRD, GAK, GALE, GALNT16, GALT, GAN, GANC,
GARRE1, GARS1, GART, GAS5, GAS6, GBA2, GCLC, GCLM, GCN1, GCNA, GCSHP3, GDAP1L1, GDAP2, GDE1, GEMIN8, GEN1, GFM1, GFM2, GGA1, GGA2, GGCX, GGPS1, GHITM, GIGYF1, GIPC2,
GK, GKAP1, GLB1L3, GLRX5, GLS2, GLYR1, GMPR, GMPS, GNA13, GNAI3, GNB3, GNL1, GNL3L, GNPDA1, GNPTG, GNS, GOLGA1, GOLGA2, GOLGA3, GOLGA7, GOSR1, GOT2, GPAT3, GPAT4, GPHRA,
GPHRB, GPR107, GPR19, GPR75-ASB3, GPRASP3, GPS1, GPSM2, GPT2, GRAMD1A, GRAMD4, GRB2, GREB1, GRHPR, GRIPAP1, GRK2, GRK5, GRSF1, GSAP, GSK3A, GSR, GSTK1, GTF2A2, GTF2H2C, GTF2H3, GTF2H5,
GTF2IRD1, GTF3A, GTF3C1, GTF3C2, GTF3C3, GTF3C5, GTPBP10, GUSBP11, GUSBP2, GYS1, HADH, HADHA, HADHB, HAGHL, HAPSTR1, HARS1, HAT1, HCN2, HDAC3, HDHD2, HDHD5, HDLBP, HEATR1, HEATR5A, HELQ,
HERC2P2, HERC2P7, HERC2P9, HERC6, HERPUD1, HEXD, HGS, HM13, HMCES, HMGN5, HMGXB3, HMOX2, HNRNPL, HNRNPM, HOOK2, HPS1, HPS4, HS3ST1, HS6ST1, HS6ST2, HSBP1L1, HSDL1, HSDL2, HSF2, HSF4,
HSPA4, HSPA9, HSPBP1, HSPD1, HTR7, HYLS1, ICE2, IDE, IDH1, IDI2-AS1, IER3IP1, IFFO1, IFFO2, IFNAR2, IFRD1, IFT27, IFT43, IFT54, IFT81, IFT88, IGF2R, IGIP, IGLON5, IKBKB, IKZF4,
IL10RB, ILRUN, IMMP1L, IMMT, IMPG2, INA, ING3, ING4, INPP5B, INPP5E, INPP5J, INSIG2, INSL6, INTS11, INTS12, INTS14, INTS4P1, INTS4P2, INTS9, IP6K1, IP6K2, IPMK, IPO9-AS1, IPPK, IQCE,
IQCH-AS1, IQCK, IRS2, ISCA1, IST1, ITFG2, ITGA9-AS1, ITGB3BP, IWS1, JADE1, JAZF1-AS1, JDP2, JRK, KANSL2, KANSL3, KANTR, KAT2A, KAT7, KATNAL2, KBTBD3, KCNA2, KCNAB3, KCNC3, KCNH2, KCNK12,
KCNQ1, KCTD7, KCTD9, KDM2B, KDM3A, KDM3B, KDM7A, KHDC4, KIAA1586, KIF13B, KIF27, KIF3B, KIF5A, KIFC3, KLC2, KLC4, KLHDC1, KLHL20, KLHL22, KLHL8, KMT2B, KMT5A, KNDC1, KRABD4, KRR1,
KRT10, KRT222, KSR1, KY, KYAT1, KYAT3, LAMTOR4, LANCL1-AS1, LAP3, LARP4, LARP7, LARS2, LBH, LDHB, LEMD2, LETM1, LETMD1, LGALS8, LGALSL-DT, LGI2, LGI3, LGR4, LHPP, LIAS, LIMA1,
LIMK1, LIMK2, LIN52, LIN54, LIN7B, LINC00265, LINC00504, LINC00630, LINC00667, LINC01004, LINC01189, LINC01252, LINC01473, LINC01535, LINC03124, LMAN1, LMLN, LMNA, LMTK1, LOC100129361, LOC100130691, LOC100131626, LOC100132167, LOC100134868, LOC100287290,
LOC100287944, LOC100288152, LOC100506124, LOC100506127, LOC100506136, LOC100506393, LOC100506753, LOC100506834, LOC100506974, LOC100507460, LOC100507560, LOC100507577, LOC100996437, LOC100996724, LOC100996761, LOC101060177, LOC101926913, LOC101926935, LOC101927211, LOC101927445, LOC101927502, LOC101927568, LOC101927579, LOC101927756, LOC101927759,
LOC101927837, LOC101927966, LOC101928005, LOC101928008, LOC101928423, LOC101928574, LOC101928704, LOC101928963, LOC101928981, LOC101929147, LOC101929231, LOC101929285, LOC101929322, LOC101929356, LOC101929534, LOC101929710, LOC101929767, LOC101930026, LOC101930100, LOC101930120, LOC101930370, LOC102467213, LOC102606465, LOC102723331, LOC102723350,
LOC102723390, LOC102723412, LOC102723564, LOC102723648, LOC102723670, LOC102723675, LOC102723694, LOC102723794, LOC102723809, LOC102723839, LOC102724330, LOC102724668, LOC102724780, LOC102724832, LOC105369166, LOC105369167, LOC105369168, LOC105369204, LOC105369223, LOC105369470, LOC105369495, LOC105369580, LOC105369636, LOC105369662, LOC105369669,
LOC105369681, LOC105369743, LOC105369760, LOC105369825, LOC105370144, LOC105370486, LOC105370538, LOC105370550, LOC105371068, LOC105371084, LOC105371144, LOC105371220, LOC105372283, LOC105372321, LOC105372432, LOC105372481, LOC105372485, LOC105372487, LOC105372734, LOC105372874, LOC105373194, LOC105373218, LOC105373439, LOC105373456, LOC105373489,
LOC105373568, LOC105373606, LOC105373608, LOC105373785, LOC105373866, LOC105374013, LOC105374101, LOC105374168, LOC105374486, LOC105374493, LOC105374494, LOC105374529, LOC105374650, LOC105374718, LOC105374778, LOC105375044, LOC105375062, LOC105375079, LOC105375139, LOC105375167, LOC105375254, LOC105375331, LOC105375366, LOC105375434, LOC105375492,
LOC105375666, LOC105375704, LOC105375724, LOC105375835, LOC105375967, LOC105375989, LOC105376050, LOC105376059, LOC105376065, LOC105376070, LOC105376241, LOC105376590, LOC105376607, LOC105376762, LOC105376764, LOC105376835, LOC105376844, LOC105376935, LOC105376956, LOC105377124, LOC105377211, LOC105377450, LOC105377499, LOC105377694, LOC105377862,
LOC105377968, LOC105378083, LOC105378181, LOC105378246, LOC105378404, LOC105378663, LOC105378732, LOC105378808, LOC105378824, LOC105379165, LOC105379173, LOC105379193, LOC105379288, LOC105379298, LOC105379329, LOC220729, LOC283922, LOC284581, LOC285074, LOC285692, LOC389247, LOC389765, LOC403323, LOC550113, LOC642852,
LOC654841, LOC728613, LOC728743, LOC730268, LONP1, LPCAT4, LPXN, LRIF1, LRIG2, LRP1, LRP11, LRP3, LRRC20, LRRC34, LRRC37A2, LRRC38, LRRC40, LRRC58, LSAMP-AS1, LSM1, LSM5, LSM8, LSMEM1, LTA4H, LTBP1,
LTO1, LTV1, LURAP1L, LYLDT1, LYPLA1, LYRM1, LYRM7, LYSMD2, LZIC, M6PR, MACROH2A2, MADD, MAEA, MAGED2, MAGEF1, MAGOH, MAK, MALSU1, MAMDC2, MAMLD1, MANBA, MAP1A, MAP1LC3B, MAP2K2, MAP2K6,
MAP2K7, MAP3K1, MAP3K14, MAP3K21, MAP3K3, MAP3K9, MAPDA, MAPK6, MAPKAPK2, MAPKAPK5-AS1, MAPRE3, MARCHF5, MARK2, MARK4, MARS1, MAVS, MBLAC2, MBTPS2, MCEE, MCF2, MCRIP2, MCRS1, MDH2, ME2, MECP2,
MED14, MED15, MED17, MED24, MED7, MEG8, MEG9, MEIKIN, METAP2, METTL22, METTL2B, METTL4, METTL8, MFAP3, MFAP3L, MFN2, MGRN1, MICAL1, MICOS13, MIDEAS, MIGA2, MIMS1, MINK1, MIOS, MIPEP,
MIPEPP3, MIR181A2HG, MIR4435-2HG, MITD1, MIX23, MKKS, MKNK1, MKRN1, MKRN2, MLEC, MLF2, MLH1, MLST8, MMADHC, MMP24, MMP25-AS1, MOB1B, MORC3, MPHOSPH6, MPP1, MPPE1, MPV17, MRM1, MRNIP, MROH8,
MRPL1, MRPL13, MRPL15, MRPL16, MRPL19, MRPL23, MRPL27, MRPL32, MRPL33, MRPL34, MRPL36, MRPL38, MRPL4, MRPL43, MRPL45, MRPL48, MRPL50, MRPL55, MRPL57, MRPS11, MRPS16, MRPS21, MRPS22, MRPS25, MRPS26,
MRPS27, MRPS28, MRPS31, MRPS5, MRPS6, MRPS7, MRPS9, MRRF, MRS2, MSH4, MSL2, MTAP, MTERF2, MTERF3, MTF1, MTFR1, MTFR1L, MTG1, MTIF2, MTIF3, MTLN, MTM1, MTMR4, MTMR6, MTOR,
MTPAP, MTRES1, MTRF1L, MTRFR, MTSS2, MTX3, MYG1, MYH14, MYL6, MYO18A, MYO19, MYO3B, MYO9B, MYPOP, MYRFL, NAA40, NAA50, NAA60, NAE1, NAPA, NARF, NARS1, NARS2, NAT10, NAXD,
NBN, NBPF1, NBR1, NCBP1, NCBP2AS2, NCBP3, NCDN, NCK1, NCKAP5L, NCLN, NCOA3, NCOA4, NCOA5, NCR3LG1, NCS1, NDOR1, NDUFA12, NDUFA6, NDUFA7, NDUFA8, NDUFA9, NDUFAB1, NDUFAF4, NDUFAF5, NDUFAF6,
NDUFAF7, NDUFB1, NDUFB10, NDUFB6, NDUFB9, NDUFC1, NDUFS2, NDUFS3, NDUFS6, NDUFS7, NDUFS8, NDUFV1, NDUFV2, NDUFV3, NEAT1, NECAB3, NEFH, NEIL1, NEK4, NEK7, NEK9, NELFCD, NEXN, NF2, NFATC2IP,
NFS1, NFU1, NFXL1, NFYB, NFYC, NGF, NHLH1, NIPA1, NIPA2, NIPBL-DT, NIPSNAP2, NIT1, NKIRAS1, NKRF, NMNAT1, NMT1, NNT-AS1, NOAZFP, NOC3L, NOL8, NOL9, NOM1, NOMO1, NONO, NOP56,
NOP58, NPAT, NPLOC4, NPM2, NR1H3, NRBP1, NRG4, NSFL1C, NSRP1, NSUN2, NSUN3, NSUN4, NT5C3A, NT5M, NTAN1, NTPCR, NUDCD1, NUDT16L1, NUDT5, NUDT6, NUDT9, NUFIP1, NUMA1, NUP155, NUP214,
NUP42, NUP54, NUP93, NUP98, NUTM2A-AS1, NXF1, NXPE3, OAT, OGDH, OGDHL, OMA1, OPA3, OPRD1, OSBPL2, OSGEP, OSGIN2, OSTM1, OTUD6B-AS1, OTUD7B, OTULIN, P2RX6, P3H3, P4HA1, PABPC1, PABPC4,
PACS2, PACSIN2, PAICS, PALS1, PAN2, PANK1, PAQR9-AS1, PARD6G, PARG, PARGP1, PARN, PARP1, PARP16, PARP6, PARVA, PAXIP1, PC, PCBD2, PCBP1, PCF11, PCGF3, PCNT, PCP4L1, PCSK7, PCTP,
PCYT1A, PDAP1, PDCD10, PDCD6, PDCD7, PDE6D, PDHA1, PDIA3, PDK1, PDLIM7, PDP2, PDPR, PDXDC2P, PDZD7, PDZD8, PEBP4, PECR, PELP1, PEX1, PEX14, PEX2, PEX5, PEX6, PFDN1, PFDN5,
PFKM, PGD, PGGT1B, PGK1, PGM1, PGP, PGS1, PHC1, PHF1, PHF7, PHF8, PHKA1, PHKA2, PHKG2, PHLDA1, PI4K2B, PI4KB, PIDD1, PIGL, PIGS, PIGU, PIGX, PIK3C2B, PIN1, PINX1,
PITPNA, PITRM1, PJVK, PKD1P1, PKIB, PLA2G12A, PLA2G7, PLA2R1, PLAA, PLBD2, PLCD4, PLEC, PLEKHA3, PLEKHA8, PLEKHH3, PLEKHJ1, PLEKHM2, PLGRKT, PLS1, PMM2, PMS2P4, PMS2P5, PNKD, PNMA3, PNN,
POGLUT1, POLDIP2, POLE2, POLQ, POLR1B, POLR1HASP, POLR2C, POLR2E, POLR2F, POLR2H, POLR2J3, POLR3A, POLR3B, POLR3E, POLR3G, POMT1, POMT2, POP1, POR, POT1, POU6F1, PPA1, PPARG, PPARGC1B, PPFIA3,
PPFIA4, PPID, PPIEL, PPIL2, PPIL3, PPIL4, PPP1R10, PPP1R12C, PPP1R15B, PPP1R3E, PPP2R2D, PPP5C, PPT1, PPTC7, PPWD1, PRCP, PRDM10, PRDX2, PRDX5, PRH1-PRR4, PRIMPOL, PRKAA1, PRKACA, PRKAG1, PRKAG2-AS1,
PRKCA-AS1, PRKCZ, PRKRA, PRKX, PRMT1, PRMT7, PRMT9, PRORP, PRP4K, PRPF19, PRPF31, PRPF38B, PRPF39, PRPF40B, PRPF6, PRPSAP1, PRRC1, PSMA3, PSMA5, PSMA6, PSMB7, PSMC6, PSMD11, PSMD12, PSMD13,
PSMD3, PSMD6-AS2, PSMD8, PSMF1, PSPH, PTAR1, PTBP1, PTDSS1, PTPDC1, PTPN23, PTS, PTTG1IP, PUM3, PURB, PWP1, PXDNL, PYGB, PYGO1, PYROXD1, QRICH1, QRICH2, QRSL1, QTRT1, RAB10, RAB12,
RAB21, RAB24, RAB29, RAB37, RAB4A, RAB9A, RABGGTB, RABL2A, RAD17, RAD52, RAE1, RAI1, RAI2, RALA, RALY, RAMP1, RANBP1, RANBP3, RANBP6, RARS1, RASSF4, RASSF5, RASSF8, RASSF8-AS1, RBBP4,
RBCK1, RBM10, RBM17, RBM19, RBM23, RBM28, RBM41, RBM45, RBSN, RC3H2, RCAN1, RCBTB2, RCOR1, REL, RELL2, REPIN1, REX1BD, RFXAP, RGL2, RGS11, RGS2-AS1, RHBDD1, RHBDD3, RHBDL2, RHOT2,
RIDA, RIMKLA, RIMOC1, RING1, RINT1, RIOK1, RIOK2, RIOK3, RIPK1, RIPOR1, RIPPLY2, RMND1, RNASEH2B, RNASET2, RNF10, RNF114, RNF168, RNF170, RNF208, RNF214, RNF34, RNF4, RNF44, RNFT2, RNH1,
RPAIN, RPGR, RPIA, RPL32P3, RPL34-DT, RPLP2, RPP14, RPP30, RPRD1B, RRAGD, RRM2B, RRN3P1, RRP12, RRP8, RSAD1, RSBN1L, RSKR, RSPH4A, RSRC2, RTF1, RTN4IP1, RUBCNL, RUSC1, RUVBL1, RWDD1,
RWDD4, SACM1L, SAFB, SAFB2, SAMD4B, SAMM50, SAP30, SARS1, SAV1, SCAF4, SCAMP3, SCAP, SCGB2B2, SCML1, SCN1B, SCN4B, SCP2, SCPEP1, SCRN3, SCRT1, SCX, SDAD1, SDCBP, SDCBP2-AS1, SDHA,
SDHAF3, SDHAP1, SDHAP2, SDHAP3, SDHB, SDHC, SDHD, SDR39U1, SEC13, SEC23IP, SEC24C, SEC31B, SEC61A1, SEC61A2, SELENOF, SELENOS, SEMA6B, SEMA7A, SENP1, SEPSECS-DT, SEPTIN4, SEPTIN6, SERPINB9, SET, SETD3,
SETD4, SETD7, SETDB1, SETDB2, SEZ6L2, SF3A3, SF3B2, SFI1, SFXN4, SGSM3, SHANK3, SHFL, SHLD2, SHQ1, SIAH1, SIKE1, SIN3B, SIRAL1, SIRT2, SIRT3, SIRT5, SIRT6, SIRT7, SKIC8, SLC10A7,
SLC11A2, SLC12A6, SLC15A2, SLC16A1, SLC16A10, SLC16A6, SLC17A5, SLC19A2, SLC1A4, SLC25A13, SLC25A14, SLC25A25, SLC25A28, SLC25A33, SLC25A37, SLC25A39, SLC25A4, SLC25A40, SLC25A42, SLC25A51, SLC25A53, SLC27A1, SLC27A4, SLC29A1, SLC29A2,
SLC2A11, SLC2A6, SLC30A5, SLC30A6, SLC31A1, SLC35B1, SLC35B4, SLC35E2A, SLC35E3, SLC35H1, SLC37A1, SLC37A3, SLC38A10, SLC38A7, SLC39A13, SLC39A14, SLC39A9, SLC3A2, SLC45A1, SLC45A4, SLC47A1, SLC49A4, SLC4A1AP, SLC4A3, SLC5A6,
SLC66A2, SLC6A1-AS1, SLC6A6, SLC7A1, SLC7A6, SLC7A8, SLC9A1, SLC9A5, SLC9A8, SLIRP, SLK, SLX4IP, SMAD4, SMAD5, SMARCA1, SMARCA4, SMARCC2, SMC2, SMG1P6, SMG5, SMG9, SMIM14, SMIM7, SMIM8, SMOC2,
SMPDL3A, SMU1, SNAP23, SNAPC4, SNF8, SNHG12, SNHG33, SNHG6, SNRK, SNRNP25, SNRNP35, SNRNP40, SNRNP48, SNRPA1, SNRPB2, SNX1, SNX19, SNX4, SOAT1, SOCS4, SOCS6, SOCS7, SPAG5-AS1, SPAST, SPDYE5,
SPG21, SPHK2, SPIRE2, SPMIP6, SPNS1, SPNS2, SPPL2B, SPRING1, SPRY3, SPRY4, SPRYD7, SPTB, SPTLC1, SPTLC2, SPTSSA, SQSTM1, SRA1, SRGAP2-AS1, SRP54-AS1, SRSF1, SRSF4, SS18L1, SSH1, SSR2, ST3GAL5,
STAC2, STAG3L4, STAG3L5P-PVRIG2P-PILRB, STAM, STAMBP, STARD3, STAT3, STAU1, STEAP2-AS1, STEEP1, STIP1, STK24, STK25, STK3, STMP1, STPG2, STRADA, STRADB, STRAP, STRIP2, STS, STX18, STX18-AS1, STX1B, STXBP3,
SUCLA2, SUDS3, SUFU, SUGCT, SUGP1, SULT1A1, SUMF2, SUPT5H, SUPT7L, SUPV3L1, SYNC, SYNRG, SYS1-DBNDD2, SYT3, SZT2, TAB1, TACC2, TAF11, TAF3, TAF4, TAF4B, TAF5L, TAFAZZIN, TAMM41, TANGO6,
TARS1, TAS2R10, TATDN1, TATDN3, TBC1D10B, TBC1D14, TBC1D20, TBC1D22B, TBC1D24, TBC1D30, TBC1D31, TBC1D7, TBC1D9B, TBCC, TBCCD1, TBCE, TBCEL, TBP, TCEA2, TCEAL1, TCEAL3, TCHP, TCP11L2, TCTN3, TDH,
TDP2, TDRD6, TDRP, TECR, TEFM, TENT4A, TENT4B, TET2-AS1, TFAM, TFRC, TGFB2, TGS1, THAP2, THAP4, THAP6, THEM4, THOC1, THOC5, THUMPD3, THUMPD3-AS1, THYN1, TIAL1, TIGAR, TIMM21, TIMM23,
TIMM23B, TIMMDC1, TLCD3B, TLE1, TLK2, TM6SF1, TM9SF2, TM9SF4, TMCC2, TMED3, TMED5, TMED8, TMEM116, TMEM120B, TMEM132A, TMEM145, TMEM14B, TMEM14C, TMEM151B, TMEM161A, TMEM161B, TMEM164, TMEM167A, TMEM169, TMEM185A,
TMEM229B, TMEM242, TMEM243, TMEM25, TMEM259, TMEM266, TMEM267, TMEM268, TMEM38A, TMEM38B, TMEM39A, TMEM41A, TMEM50B, TMEM63B, TMEM80, TMEM87A, TMEM94, TMF1, TMLHE, TNFRSF21, TNK2, TNPO2, TOB2, TOGARAM2, TOM1,
TOMM40, TOP3A, TOP3B, TPCN1, TPCN2, TPI1, TPP1, TRABD, TRAP1, TRAPPC10, TRAPPC11, TRAPPC2, TRIM16, TRIM26, TRIM3, TRIM4, TRIM52, TRIM66, TRIM67, TRIM8, TRIQK, TRMO, TRMT1, TRMT13, TRMT1L,
TRMT2B, TRMT61B, TRMU, TRNP1, TRO, TRPC4AP, TRPM4, TRUB1, TSC2, TSC22D3, TSEN15, TSEN2, TSEN54, TSLIG2, TSPAN9, TSPOAP1, TTBK1, TTC21A, TTC23L, TTC33, TTC39A, TTL, TTN-AS1, TUBA4A, TUBGCP2,
TUBGCP5, TUG1, TUT7, TWSG1, TXNDC11, TXNDC9, TXNL1, UBA1, UBA3, UBAC1, UBAP1, UBAP1L, UBE2E1, UBE2G1, UBE2J2, UBE2V2, UBE3B, UBN1, UBXN1, UBXN7, UCHL3, UCHL5, UCK2, UEVLD, UFM1,
UGCG, UGDH-AS1, UGGT1, UHMK1, UNC50, UPF2, UPF3B, UPP1, UQCR10, UQCRB, UQCRC1, UQCRQ, URB1, URM1, UROS, USP10, USP13, USP16, USP2-AS1, USP20, USP36, USP39, USP40, USP44, USP45,
USP49, USP53, USP8, USPL1, VAC14, VAMP1, VAMP3, VAMP7, VAPB, VASH1, VAV2, VCF1, VDAC2, VEGFA, VEZF1, VIPAS39, VIRMA, VMA22, VPS26C, VPS33B, VPS37A, VPS39, VPS52, VPS9D1, VRK3,
VTA1, VWA5B2, WAC-AS1, WAPL, WARS1, WARS2, WASH3P, WASHC2C, WASHC4, WDR11-DT, WDR12, WDR20, WDR3, WDR43, WDR44, WDR45B, WDR48, WDR5, WDR73, WDR75, WDTC1, WHAMM, WNK3, WTAP, XPC,
XPNPEP3, XPO5, XPOT, XRN2, XYLB, YAE1, YARS1, YBEY, YEATS4, YIPF4, YIPF6, YJEFN3, YJU2B, YPEL4, YPEL5, YTHDC1, YTHDF1, YTHDF3, ZBED11, ZBED3-AS1, ZBED5, ZBTB1, ZBTB11, ZBTB21, ZBTB25,
ZBTB40, ZBTB43, ZBTB47, ZBTB49, ZBTB7A, ZC3H12C, ZC3H15, ZC3H6, ZC3H7A, ZC3H7B, ZC3H8, ZC3HC1, ZC4H2, ZCCHC17, ZCCHC4, ZCCHC9, ZCWPW1, ZDHHC11, ZDHHC13, ZDHHC3, ZDHHC7, ZFAND2B, ZFAND6, ZFP14, ZFP2,
ZFP30, ZFP69B, ZFYVE19, ZFYVE27, ZIM2, ZKSCAN8, ZMYM5, ZMYM6, ZNF124, ZNF133, ZNF141, ZNF146, ZNF169, ZNF175, ZNF195, ZNF224, ZNF23, ZNF250, ZNF252P, ZNF253, ZNF260, ZNF271P, ZNF273, ZNF280B, ZNF281,
ZNF302, ZNF318, ZNF320, ZNF324B, ZNF326, ZNF33B, ZNF346, ZNF385A, ZNF397, ZNF41, ZNF415, ZNF429, ZNF43, ZNF430, ZNF431, ZNF436-AS1, ZNF44, ZNF443, ZNF445, ZNF449, ZNF484, ZNF487, ZNF496, ZNF507, ZNF510,
ZNF514, ZNF516, ZNF529-AS1, ZNF547, ZNF555, ZNF561, ZNF564, ZNF565, ZNF571, ZNF573, ZNF587B, ZNF592, ZNF595, ZNF596, ZNF605, ZNF606, ZNF611, ZNF641, ZNF664-FAM101A, ZNF684, ZNF692, ZNF700, ZNF709, ZNF714, ZNF717,
ZNF718, ZNF721, ZNF737, ZNF738, ZNF749, ZNF75D, ZNF76, ZNF767P, ZNF785, ZNF790, ZNF800, ZNF808, ZNF81, ZNF814, ZNF815P, ZNF862, ZNF875, ZNF876P, ZNG1A, ZNHIT6, ZPBP, ZRANB2-DT, ZSCAN16-AS1, ZSCAN23, ZSCAN25,
ZSWIM8, ZUP1

Down-regulated or lower (24):
ADARB2, LINGO2, AGPAT4, PTPRT, PDE8B, GRM7, DKK3, CELF4, ANKRD30BL, GRIK1, EEF1A1, CDH10, NEXMIF, CACNA1B, CHRM3, CELF5, TMEFF2, ANO3, SCN3A, CHL1, DAPK1, CNTNAP4, GABRA2, KIAA1958
